Gene set: meiotic progression prophase variant WBPhenotype:0001824
Species: Caenorhabditis elegans
Database: WormEnrichr library RNAi Phenotypes WormBase 2018
Set type: genes associated with a phenotype

Genes (16):
asb-1 C14C11.2 C49C3.6 C49C3.7 gck-1 hil-2 hil-4 hil-5 hmg-3 hmg-4 lpd-2 spd-2 syp-4 xnd-1 ZC317.7 ZK1127.4
